Organism: Xenopus laevis
Source: Gene Ontology annotations
Aspect: biological process
Evidence codes: ISS sequence or structural similarity

Genes annotated directly (1):
- hvcn1.L (hydrogen voltage gated channel 1 L homeolog): acts upstream of or within, ISS

GO term: cellular response to zinc ion
Any process that results in a change in state or activity of a cell (in terms of movement, secretion, enzyme production, gene expression, etc.) as a result of a zinc ion stimulus.
Identifier: GO:0071294
Synonyms: cellular response to zinc
Parent terms: is a response to zinc ion; is a cellular response to metal ion
